# NONHSAG026671

Organism: Homo sapiens
Source: miEAA, NPInter mature

microRNAs (7):
hsa-miR-129-5p, hsa-miR-190a-5p, hsa-miR-190b-5p, hsa-miR-192-3p, hsa-miR-215-5p, hsa-miR-613, hsa-miR-665
